RER1
Homo sapiens, miEAA, NPInter mature

microRNAs (23):
- hsa-miR-1197
- hsa-miR-424-5p
- hsa-miR-323a-3p
- hsa-miR-218-1-3p
- hsa-miR-503-3p
- hsa-miR-1915-3p
- hsa-miR-96-3p
- hsa-miR-195-3p
- hsa-miR-103a-2-5p
- hsa-miR-1269a
- hsa-miR-488-3p
- hsa-miR-636
- hsa-miR-887-3p
- hsa-miR-615-3p
- hsa-miR-1236-3p
- hsa-miR-497-3p
- hsa-miR-16-1-3p
- hsa-miR-335-3p
- hsa-miR-942-5p
- hsa-miR-15b-5p
- hsa-miR-324-3p
- hsa-miR-502-3p
- hsa-miR-4323
